Organism: Mus musculus
Source: miEAA, GO Annotations indirect mature

microRNAs (5):
- mmu-miR-149-5p
- mmu-miR-743b-3p
- mmu-miR-24-3p
- mmu-miR-34b-5p
- mmu-miR-743a-3p

microRNA set: positive regulation of inhibitory synapse assembly (GO:1905704)
